# heterochromatin

Organism: Macaca mulatta
Source: Gene Ontology annotations
Aspect: cellular component
Evidence codes: IBA biological aspect of ancestor; IEA electronic annotation

A compact and highly condensed form of chromatin that is refractory to transcription.

Genes annotated directly (5):
- ASB7 (ankyrin repeat and SOCS box containing 7): is active in, IBA; IEA
- CBX5 (chromobox 5): is active in, IEA | located in, IEA
- DNMT1 (DNA methyltransferase 1): is active in, IEA | located in, IEA
- TOP2B (DNA topoisomerase II beta): colocalizes with, IEA
- UBA1 (ubiquitin like modifier activating enzyme 1): colocalizes with, IEA

Genes annotated directly: is active in, IEA (4):
PPHLN1, EZH2, H1-2, H1-3

Genes annotated directly: located in, IEA (36):
A0A5F8AB41 ANAPC7 ATRX BEND3 CBX1 CBX3 CBX6 CBX8 CHD5 COMMD3 DNMT3A DNMT3L EME1 FOXC1 H1-4 H1-5 H2AZ1 H3-4 HDAC1 KMT5C LOC695847 MBD2 MBD3 MORC2 RNF2
SALL1 SALL4 SATB1 SIRT1 SMARCAD1 SUV39H1 TCP1 TRIM28 UHRF1 UHRF2 ZBTB18

Genes annotated directly: is active in, IBA | located in, IEA (7):
- CBX2 (chromobox 2)
- ORC2 (origin recognition complex subunit 2)
- MECP2 (methyl-CpG binding protein 2)
- MPHOSPH8 (M-phase phosphoprotein 8)
- WDR76 (WD repeat domain 76)
- TASOR (transcription activation suppressor)
- CNOT12 (CCR4-NOT transcription complex subunit 12)

Further genes annotated to more specific terms (33):
- BAZ1A (bromodomain adjacent to zinc finger domain 1A)
- BAZ1B (bromodomain adjacent to zinc finger domain 1B)
- BAZ2A (bromodomain adjacent to zinc finger domain 2A)
- CENPA (centromere protein A)
- CENPB (centromere protein B)
- CENPC (centromere protein C)
- CFDP1 (craniofacial development protein 1)
- CHRAC1 (chromatin accessibility complex subunit 1)
- EED (embryonic ectoderm development)
- ESCO2 (establishment of sister chromatid cohesion N-acetyltransferase 2)
- FLYWCH1 (FLYWCH-type zinc finger 1)
- G2E3 (G2/M-phase specific E3 ubiquitin protein ligase)
- HELLS (helicase, lymphoid specific)
- HMGA2 (high mobility group AT-hook 2)
- IKZF1 (IKAROS family zinc finger 1)
- INCENP (inner centromere protein)
- KDM4A (lysine demethylase 4A)
- KDM4B (lysine demethylase 4B)
- KDM4D (lysine demethylase 4D)
- LRWD1 (leucine rich repeats and WD repeat domain containing 1)
- MACROH2A1 (macroH2A.1 histone)
- NCAPD3 (non-SMC condensin II complex subunit D3)
- NOP53 (NOP53 ribosome biogenesis factor)
- PHC1 (polyhomeotic homolog 1)
- RING1 (ring finger protein 1)
- RRP8 (ribosomal RNA processing 8)
- SIRT6 (sirtuin 6)
- SMARCA5 (SWI/SNF related, matrix associated, actin dependent regulator of chromatin, subfamily a, member 5)
- SNAI1 (snail family transcriptional repressor 1)
- SUV39H2 (SUV39H2 histone lysine methyltransferase)
- SUZ12 (SUZ12 polycomb repressive complex 2 subunit)
- ZNF512 (zinc finger protein 512)
- ZNF618 (zinc finger protein 618)

Identifier: GO:0000792
Synonyms: transcriptionally inactive chromatin; transcriptionally silent chromatin
Parent terms: is a chromatin
Child terms with annotated genes: sex chromatin (5); pericentric heterochromatin (36); rDNA heterochromatin (5); senescence-associated heterochromatin focus (1)
